Organism: Homo sapiens
Source: Enrichr library Rare Diseases AutoRIF ARCHS4 Predictions
Set type: genes associated with a disease
Resource: https://amp.pharm.mssm.edu/geneshot/

Genes (200):
ABCC1, ABCD1, AC013461.1, ACADVL, ACIN1, ACTN2, ADIPOR2, AKT1, AKT1S1, ALDH4A1, ALPK3, ANAPC2, ANKRD52, APH1A, ARHGEF11, ASB2, ATP2A1, ATP2A2, ATXN2L, B4GALT5, BAG6, BSG, CACNA1S, CARM1, CASQ1,
CCAR2, CCDC71, CEBPB, CENPB, CHERP, CHMP4B, CKM, CLASRP, CLCN7, CLPTM1, CLUH, CMTR1, CMYA5, CNOT3, COQ8A, CORO6, CTDNEP1, DAZAP1, DCAF15, DCAF6, DHRS7C, DHX37, DLST, DNASE1L1, DOT1L,
EHBP1L1, EIF3B, EIF4G1, ELL, ENO3, ERF, ESRRA, ETF1, FHL3, FHOD1, FITM1, FLII, FOXO4, FURIN, FYCO1, GAA, GANAB, GATAD2A, GCN1, GYS1, HDLBP, HJV, HNRNPL, HNRNPUL1, ILRUN,
INPPL1, INTS1, ISY1-RAB43, JPH2, KDM5C, KHSRP, KIF1C, KLHL21, KLHL41, LAMP1, LDB3, LDHD, LMNB2, LMOD2, LONP1, MAFG, MAFK, MAN2B1, MAPKAP1, MAPKAPK2, MB, MEF2D, MFN2, MGAT1, MOGS,
MYBPC1, MYO18A, MYO9B, MYOM1, MYOM2, MYOZ1, MYPN, NACC1, NCOR2, NECTIN2, NELFB, NFE2L1, NFKB2, NOP9, NPLOC4, NUCB1, OBSCN, OGDH, OGFR, PABPC4, PACSIN3, PBX2, PERM1, PES1, PFKFB3,
PGM1, PHRF1, PIM3, PLEKHM2, PPIF, PPTC7, PRKACA, PROB1, PRRC2A, PTBP1, PTPN1, RAB35, RAD23B, RAPGEF1, RELB, REXO1, RHOQ, SART1, SBNO2, SCAF1, SCN4A, SDF4, SEC61A1, SEPTIN9, SETD1A,
SGCA, SLC12A4, SLC41A1, SLC4A2, SMG5, SMTNL2, SMYD1, SNX9, SQSTM1, SRF, SRL, STAC3, STK40, STRN4, STYXL2, SUPT6H, SVIL, SYPL2, SZRD1, TAF15, TAOK2, TCAP, TFE3, TMEM259, TNIP1,
TNNC1, TNNI2, TOM1, TPM2, TRDN, TRIM25, TRIM28, TRIM54, TRIP10, TXLNB, U2AF2, UBTF, UNC45B, UPF1, USF2, USP13, USP19, WDR1, WDR81, XAB2, YBX3, ZC3H12A, ZDHHC5, ZNF710, ZNF865

Set: Oculopharyngeal muscular dystrophy
